DNA-directed RNA polymerase complex
Xenopus laevis, Gene Ontology annotations

A protein complex that possesses DNA-directed RNA polymerase activity.

Identifier: GO:0000428
Parent terms: is a RNA polymerase complex
Child terms with annotated genes: RNA polymerase III complex (6); RNA polymerase I complex (1); nuclear DNA-directed RNA polymerase complex (51)
Aspect: cellular component
Evidence codes: IEA electronic annotation

Genes annotated directly (3):
- polr2e.S (polymerase (RNA) II (DNA directed) polypeptide E, 25kDa S homeolog): part of, IEA
- polr3c.S (polymerase (RNA) III (DNA directed) polypeptide C (62kD) S homeolog): part of, IEA
- polr3h.L (polymerase (RNA) III (DNA directed) polypeptide H (22.9kD) L homeolog): part of, IEA

Further genes annotated to more specific terms (57):
- ccnh.L (cyclin H L homeolog)
- cdc73.L (cell division cycle 73 L homeolog)
- cdc73.S (cell division cycle 73 S homeolog)
- cdk7.L (cyclin-dependent kinase 7 L homeolog)
- crcp.S (CGRP receptor component S homeolog)
- ctr9.S (CTR9 homolog, Paf1/RNA polymerase II complex component S homeolog)
- gtf2a1.L (general transcription factor IIA 1 L homeolog)
- gtf2a1.S (general transcription factor IIA 1 S homeolog)
- gtf2a1l.L (general transcription factor IIA 1-like L homeolog)
- gtf2a2.L (general transcription factor IIA 2 L homeolog)
- gtf2a2.S (general transcription factor IIA 2 S homeolog)
- gtf2e2.L (general transcription factor IIE subunit 2 L homeolog)
- gtf2f2.L (general transcription factor IIF subunit 2 L homeolog)
- gtf2f2.S (general transcription factor IIF subunit 2 S homeolog)
- gtf2h2.S (general transcription factor IIH subunit 2 S homeolog)
- gtf2h3.L (general transcription factor IIH subunit 3 L homeolog)
- leo1.L (LEO1 homolog, Paf1/RNA polymerase II complex component L homeolog)
- leo1.S (LEO1 homolog, Paf1/RNA polymerase II complex component S homeolog)
- mnat1.L (MNAT1, CDK activating kinase assembly factor L homeolog)
- paf1.L (PAF1 homolog, Paf1/RNA polymerase II complex component L homeolog)
- pola1.S (polymerase (DNA directed), alpha 1, catalytic subunit S homeolog)
- polr1a.L (polymerase (RNA) I polypeptide A L homeolog)
- polr2d.L (polymerase (RNA) II (DNA directed) polypeptide D L homeolog)
- polr2e.L (polymerase (RNA) II (DNA directed) polypeptide E, 25kDa L homeolog)
- polr2f.L (polymerase (RNA) II subunit F L homeolog)
- polr2f.S (polymerase (RNA) II subunit F S homeolog)
- polr2g.S (polymerase (RNA) II (DNA directed) polypeptide G S homeolog)
- polr2h.L (polymerase (RNA) II subunit H L homeolog)
- polr2h.S (polymerase (RNA) II subunit H S homeolog)
- polr2i.L (polymerase (RNA) II subunit I L homeolog)
- polr2i.S (polymerase (RNA) II subunit I S homeolog)
- polr2j.L (polymerase (RNA) II (DNA directed) polypeptide J, 13.3kDa L homeolog)
- polr2l.L (RNA polymerase II, I and III subunit L gene 1 L homeolog)
- polr2l.S (RNA polymerase II, I and III subunit L gene 1 S homeolog)
- polr3d.L (polymerase (RNA) III (DNA directed) polypeptide D, 44kDa L homeolog)
- polr3f.L (polymerase (RNA) III (DNA directed) polypeptide F, 39 kDa L homeolog)
- polr3g.L (polymerase (RNA) III (DNA directed) polypeptide G (32kD) L homeolog)
- polr3k.S (polymerase (RNA) III (DNA directed) polypeptide K, 12.3 kDa S homeolog)
- prim1.S (DNA primase subunit 1 S homeolog)
- prim2.S (DNA primase subunit 2 S homeolog)
- rtf1.L (RTF1 homolog, Paf1/RNA polymerase II complex component L homeolog)
- skic8.L (SKI8 subunit of superkiller complex L homeolog)
- skic8.S (SKI8 subunit of superkiller complex S homeolog)
- taf1.L (TATA-box binding protein associated factor 1 L homeolog)
- taf11.S (TATA-box binding protein associated factor 11 S homeolog)
- taf12.L (TATA-box binding protein associated factor 12 L homeolog)
- taf12.S (TATA-box binding protein associated factor 12 S homeolog)
- taf2.L (TATA-box binding protein associated factor 2 L homeolog)
- taf2.S (TATA-box binding protein associated factor 2 S homeolog)
- taf4.L (TATA-box binding protein associated factor 4 L homeolog)
- taf4.S (TATA-box binding protein associated factor 4 S homeolog)
- taf4b.S (TATA-box binding protein associated factor 4b S homeolog)
- taf6.L (TATA-box binding protein associated factor 6 L homeolog)
- taf6l.S (TATA-box binding protein associated factor 6 like S homeolog)
- taf7L.L (TATA-box binding protein associated factor 7 like L homeolog)
- taf8.S (TATA-box binding protein associated factor 8 S homeolog)
- tbp.L (TATA-box binding protein L homeolog)
